Organism: Canis lupus familiaris
Source: Gene Ontology annotations
Aspect: molecular function
Evidence codes: IBA biological aspect of ancestor; IEA electronic annotation

Genes annotated directly (4):
- SF3A3 (splicing factor 3a subunit 3): enables, IBA
- NOP56 (NOP56 ribonucleoprotein): enables, IEA; IBA
- NOP58 (NOP58 ribonucleoprotein): enables, IEA; IBA
- NUFIP1 (nuclear FMR1 interacting protein 1): contributes to, IEA

Genes annotated directly: enables, IBA; IEA (7):
- IMP4 (IMP U3 small nucleolar ribonucleoprotein 4)
- BYSL (bystin like)
- IMP3 (IMP U3 small nucleolar ribonucleoprotein 3)
- WDR3 (WD repeat domain 3)
- SDE2 (SDE2 telomere maintenance homolog)
- HEATR1 (HEAT repeat containing 1)
- NUDT16 (nudix hydrolase 16)

Genes annotated directly: enables, IEA (8):
A0A8I3MWI6, DDX21, NOP10, NUDT16L1, NUDT4, NUDT7, RRP9, UTP6

Further genes annotated to more specific terms (13):
- DHX37 (DEAH-box helicase 37)
- BMS1 (BMS1 ribosome biogenesis factor)
- NHP2 (NHP2 ribonucleoprotein)
- LOC610048 (pre-rRNA-processing protein TSR1 homolog)
- XRCC5 (X-ray repair cross complementing 5)
- DKC1 (dyskerin pseudouridine synthase 1)
- TBL3 (transducin beta like 3)
- LOC609886 (NHP2-like protein 1)
- LOC119877638 (NHP2-like protein 1)
- UTP25 (UTP25 small subunit processome component)
- ISG20 (interferon stimulated exonuclease gene 20)
- PRKDC (protein kinase, DNA-activated, catalytic subunit)
- PDCD11 (programmed cell death 11)

GO term: snoRNA binding
Binding to a small nucleolar RNA.
Identifier: GO:0030515
Parent terms: is a RNA binding
Child terms with annotated genes: U3 snoRNA binding (10); box C/D sno(s)RNA binding (2); box H/ACA snoRNA binding (2)
